Organism: Homo sapiens
Source: Harmonizome dataset Pathway Commons Protein-Protein Interactions
Set type: interacting protein
Association: protein-protein associations from low-throughput or high-throughput protein-protein interaction data
Measurement: association by data aggregation

Genes (282):
RTKN2, CTR9, RYR1, FN1, KRT6A, CFB, UBE2L3, SLA2, ITGB5, SERPINA1, TF, CHD3, C1QA, PPBP, VTN, RLF, ADRA1B, PDE4B, HNRNPH3, CDCP1, AHSG, THRAP3, UPF1, ATM, DNTT,
CP, ETF1, CANX, PF4V1, SLC25A13, SETDB2, KCNMA1, ELN, IGDCC4, PARD3, PHYHIP, LUM, IGHG1, OTUB1, DICER1, ROBO3, F2, ATF4, SAA2, JARID2, CROT, HPX, CRB1, TIAM1, RRP1B,
PON1, MYLK3, IGHA1, DCD, ORM2, EPYC, PNMA2, PRKCI, C4A, GTPBP3, GOLGA2, PRSS3, PALB2, EXOC6, TSC22D1, GET3, KNG1, MT3, SP110, EEF1A1, IGLL5, C1R, PTPN5, HP, APCS,
GABBR1, PRSS3P2, PAPPA, NLRC4, C1QC, DGKG, RESF1, IGKC, AP4E1, CHMP4C, PON3, CEP126, PCDH1, SCN5A, CABLES1, CFH, NUP214, IGFALS, SACS, IGHG2, SLC1A5, QARS, NLRP1, CTNND2, RAI1,
GJC2, CLU, KIRREL1, KLK3, CNOT1, CST3, GFAP, GSN, AMPD3, PLA2G4F, GCN1, TAF1C, C4BPA, SETDB1, ICAM4, VIM, OR2T6, SPATA31A7, PNMA1, RANBP2, PDZRN4, APOM, TBC1D19, ELP1, OBSL1,
SERTAD3, PDPK1, KRT10, ITIH1, ERVK-10, OPTN, NCOA3, KRT13, KRT6B, KRT72, CPNE6, OR8D2, PROS1, A2M, CEP44, SUMO3, SACK1C, RFX7, APOC2, AMBP, KRT14, MIA2, DMD, LTBP4, FGG,
ZNF232, UNC79, NPHS1, SERPING1, FGFR1, TGM4, ASPM, ABCA6, APOE, C6, ARMC2, C3, LRP2, ITIH2, GDF10, HPR, CLCA2, GET4, SPAST, QTRT2, SAA4, CDC45, KRT7, APOA4, TRAPPC11,
ZNF292, KLC1, PIK3R1, RNF115, TNS3, RBP4, FGB, SDF4, CAMTA1, C9, CD5L, HSPG2, SCAF1, C4BPB, C1S, SPEF2, KRT9, DDB1, ACTB, AOAH, PHC3, NGFR, AGA, SORBS3, SAFB2,
APOA2, APOC1, KRT1, FEZ1, TRIM33, GC, QDPR, LDB3, A1BG, IGLC2, ITGA2, PEG3, ITIH4, TUBA1A, KRT5, CHKB, ST13, KIAA0232, TXNDC2, APOA1, OR3A2, INPP5K, SLC6A9, IGLC1, AP1M1,
MARK3, SMPDL3A, COL6A6, ALB, PLG, TTN, SERPIND1, KRT16, ZBED1, MACF1, PCED1B, RYR2, MYL4, SETX, SHBG, LBP, FASN, CFD, TLN2, GRAP2, SPTLC2, MOCOS, DDR1, BAG6, KIAA0753,
CACNA1I, DUOX1, HBA2, F7, IGLL1, CNMD, PLAG1, GCC2, AGER, SGO2, TTPAL, GARIN5B, ST3GAL3, DERL1, MTREX, ERG28, TAF5L, PIK3R5, DNA2, CKAP2, CDH12, LAT, CACNA2D2, FGA, CRELD2,
SH3BP5, APOC3, RANBP3, SLC48A1, FAM169A, HRG, SLC9A8

Gene list: TTR
transthyretin. This gene encodes transthyretin, one of the three prealbumins including alpha-1-antitrypsin, transthyretin and orosomucoid. Transthyretin is a carrier protein; it transports thyroid hormones in the plasma and cerebrospinal fluid, and also transports retinol (vitamin A) in the plasma. The protein consists of a tetramer of identical subunits. More than 80 different mutations in this gene have been reported; most mutations are related to amyloid deposition, affecting predominantly peripheral nerve and/or the heart, and a small portion of the gene mutations is non-amyloidogenic. The diseases caused by mutations include amyloidotic polyneuropathy, euthyroid hyperthyroxinaemia, amyloidotic vitreous opacities, cardiomyopathy, oculoleptomeningeal amyloidosis, meningocerebrovascular amyloidosis, carpal tunnel syndrome, etc. [provided by RefSeq, Jan 2009] (NCBI Entrez Gene Database, 7276)
Link: http://www.ncbi.nlm.nih.gov/gene/7276
